Organism: Homo sapiens
Source: ChEA3 tissue library, muscle
Content: genes co-expressed with the factor in samples of this tissue

Co-expressed genes (300):
ZSCAN25, ST3GAL2, ZNF496, ZNF747, FOXK1, ZBTB3, EHMT1, CCDC38, HERC2, RETREG3, UBOX5, METTL16, GRIN3A, CLEC16A, ZFYVE26, ZNF543, AP4S1, RBSN, SFXN5, FBXW12, ZNF835, RPSAP16, ZNF79, JRK, OPA3,
CROCCP2, ZNF839, AP5S1, PLEKHM3, ZNF500, MCM3AP, SLC22A20P, IRGQ, EPHA1, BSND, VRK3, DIS3L2, TAF8, ZFAT, ZNF776, IBA57, ACSF3, GSDMA, HOMEZ, ZSCAN22, CCDC180, RGP1, RP11-252A24.2, SLC9B1, PTCD1,
RPL13P6, MAPKAPK5, KDM2B, MMACHC, ZNF786, TRIM41, ZNF16, ZNF584, UBXN2A, SURF6, FAM186A, OTUD6A, SNX15, RP1-217P22.2, ACTR3C, AC156455.2, MEIOC, TFAP4, TVP23A, SLC51A, ZNF696, SLC24A4, CATIP, CARD14, TTC23,
MAD1L1, INSL6, ZNF70, MTOR, FAM53B, TAS1R3, ZNF142, CTD-2206N4.4, STK11, BBS5, ZC3H10, CCDC142, RDH13, ACAP1, RPTOR, VPS51, FOXK2, FER1L5, ZC2HC1C, MAGIX, MED9, GFRAL, ZBTB40, CC2D1B, CCDC198,
PCDHA9, MPRIPP1, C2orf80, TRIM73, GPATCH3, TTC7B, NUGGC, SPG7, RAD9B, CEACAM8, RP11-507M3.1, RP11-574F21.3, ZSCAN5A, ZKSCAN2, PGAM5, DNMT3A, IRS1, KPNA6, TMEM266, CD33, RP1L1, MAVS, C16orf54, CHRNB4, TCEANC2,
MDS2, JAKMIP3, CAMSAP1, ZC3H4, AMBRA1, BRF1, CRPPA, VMAC, ZNF526, ZNF586, ZNF492, RREB1, ZNF549, CLK3, KDM3B, CYP3A43, NUMA1, CASTOR2, DHODH, RP11-235E17.2, ZNF383, ST8SIA1, CCT6B, MIEF2, GADL1,
ZNF843, PABPC1P11, VENTX, KCNJ1, COG8, ZNF710, BX004987.1, TIMM23B, ANAPC1, CIAO3, ZNF366, DNM1P51, RYKP1, UNC79, LARGE1, NF2, POLR2D, OTUD7B, ZNF429, TRUB2, IGHMBP2, PRMT7, MTMR3, KCNC2, CYP1A2,
ZNF566, FASTKD4, RP11-270M14.1, SHE, AMFR, FCSK, ING5, SHISAL2A, VSIG1, CHST12, CLUH, ZBTB17, ZNF445, SDHAP1, SYNM, AC018755.18, ZBED1, NUTM2D, LRRC74B, SMIM21, ZNF778, ZNF394, TRAPPC12, PGPEP1, ASB18,
BCAS3, USHBP1, AGO1, ARMC5, CIITA, COX18, GTF3C1, ASRGL1, STARD8, RASGRP4, DIDO1, USP19, CCDC85C, SRGAP3, RP11-526A4.1, NT5C1A, DUSP19, ZSCAN2, ANKRD20A5P, PPARGC1B, SMYD4, NMUR1, SLC52A1, TUNAR, ZNF808,
SVOP, RP11-744K17.8, DNAJC17, SDHAP2, ZNF264, SCLY, MVB12B, ZNF671, SETMAR, C2CD4A, CLPB, DMAC2L, CRKL, WDR97, MCF2L2, ARRB1, ANKUB1, SLC27A1, ARHGAP11B, STK40, CCRL2, SFMBT1, SVIL2P, LRRC37A5P, TRIM72,
PXMP4, RBM15, RPAP1, CTB-167G5.6, CD80, AL360294.1, ARHGEF11, H2BC26, MCPH1, TTC22, CTD-3006G17.2, ZNF273, GRK7, TMEM191C, SVIL, F2RL3, RP5-1063M23.3, HSD17B13, CROCCP3, ZNF765, MS4A4E, KRT18P7, ZNF100, CYP27C1, ZNF250,
SRARP, USP31, HCAR1, OBSCN, NUDT3, ZNF90P1, RP11-567M21.3, TBC1D24, ACTR3B, NRDE2, AC130709.1, ZNF530, DLGAP1, CICP27, ZNF253, ETFB, TMEM184A, PIGL, RP11-1023L17.2, ZNF419, FOXN3, CATSPERG, DRC8, ZNF2, RAD54L2

Transcription factor: ZNF71 (zinc finger protein 71)
